Organism: Homo sapiens
Source: Alliance of Genome Resources disease annotations
Evidence codes: IAGP association of genotype and phenotype

Associated genes (1):
- ACTN1 (actinin alpha 1): implicated, IAGP

Disease: platelet-type bleeding disorder 15
A blood platelet disease characterized by autosomal dominant inheritance of macrothrombocytopenia with little or no bleeding tendency and normal in vitro platelet function that has material basis in heterozygous mutation in the ACTN1 gene on chromosome 14q.
Identifier: DOID:0111053
Synonyms: BDPLT15; Bleeding disorder platelet type macrothrombocytopenia; MACROTHROMBOCYTOPENIA, AUTOSOMAL DOMINANT, ACTN1-RELATED
Parent terms: is a autosomal dominant disease; is a thrombocytopenia; is a blood platelet disease; is a Inherited Blood Coagulation Disease; is a Hemorrhage
